# peroxidase activity

Organism: Danio rerio
Source: Gene Ontology annotations
Aspect: molecular function
Evidence codes: IBA biological aspect of ancestor; IDA direct assay; IEA electronic annotation; ISS sequence or structural similarity

Catalysis of the reaction: a reduced substrate + ROOH = an oxidized substrate + ROH + H2O.

Genes annotated directly (4):
- gpx8 (glutathione peroxidase 8 (putative)): enables, IEA; IBA
- mb (myoglobin): enables, ISS
- mpx (myeloid-specific peroxidase): enables, IDA PMID:22940471; IEA; IBA
- ptgs1 (prostaglandin-endoperoxide synthase 1): enables, IDA PMID:17112475; IEA

Genes annotated directly: enables, IEA (12):
- duox (dual oxidase)
- epx (eosinophil peroxidase)
- gpx1a (glutathione peroxidase 1a)
- gpx1b (glutathione peroxidase 1b)
- gpx2 (glutathione peroxidase 2)
- gpx3 (glutathione peroxidase 3)
- gpx4a (glutathione peroxidase 4a)
- gpx4b (glutathione peroxidase 4b)
- gpx9 (glutathione peroxidase 9)
- prdx1 (peroxiredoxin 1)
- pxdn (peroxidasin)
- tpo (thyroid peroxidase)

Further genes annotated to more specific terms (5):
- alox5ap (arachidonate 5-lipoxygenase activating protein)
- gstk1 (glutathione S-transferase kappa 1)
- cat (catalase)
- gstk2 (glutathione S-transferase kappa 2)
- ltc4s (leukotriene C4 synthase)

Identifier: GO:0004601
Synonyms: peroxidase reaction
Parent terms: is a antioxidant activity; is a oxidoreductase activity, acting on peroxide as acceptor
Child terms with annotated genes: catalase activity (1); glutathione peroxidase activity (12); phospholipid-hydroperoxide glutathione peroxidase activity (3); peroxiredoxin activity (1); lactoperoxidase activity (1)
